# positive regulation of leukocyte differentiation

Organism: Bos taurus
Source: Gene Ontology annotations
Aspect: biological process
Evidence codes: IEA electronic annotation

Any process that activates or increases the frequency, rate or extent of leukocyte differentiation.

Genes annotated directly (1):
- IL23A (interleukin 23 subunit alpha): involved in, IEA

Further genes annotated to more specific terms (72):
- AGER (advanced glycosylation end-product specific receptor)
- AMBRA1 (autophagy and beclin 1 regulator 1)
- ANXA1 (annexin A1)
- BOLA-DRA (major histocompatibility complex, class II, DR alpha)
- BRD2 (bromodomain containing 2)
- CD27 (CD27 molecule)
- CD4 (CD4 molecule)
- CD74 (CD74 molecule)
- CSF1 (colony stimulating factor 1)
- CTNNBIP1 (catenin beta interacting protein 1)
- DCSTAMP (dendrocyte expressed seven transmembrane protein)
- DDRGK1 (DDRGK domain containing 1)
- DLK1 (delta like non-canonical Notch ligand 1)
- DUSP10 (dual specificity phosphatase 10)
- EEIG1 (estrogen-induced osteoclastogenesis regulator 1)
- EP300 (E1A binding protein p300)
- FADD (Fas associated via death domain)
- FOXO3 (forkhead box O3)
- FOXP3 (forkhead box P3)
- GATA3 (GATA binding protein 3)
- GLI3 (GLI family zinc finger 3)
- HAX1 (HCLS1 associated protein X-1)
- HCLS1 (hematopoietic cell-specific Lyn substrate 1)
- IFNG (interferon gamma)
- IHH (Indian hedgehog signaling molecule)
- IL12B (interleukin 12B)
- IL17A (interleukin 17A)
- IL34 (interleukin 34)
- IL4 (interleukin 4)
- IL4I1 (interleukin 4 induced 1)
- IL7 (interleukin 7)
- KAT5 (lysine acetyltransferase 5)
- LEF1 (lymphoid enhancer binding factor 1)
- MMP14 (matrix metallopeptidase 14)
- NCKAP1L (NCK associated protein 1 like)
- NFKBIZ (NFKB inhibitor zeta)
- NKAP (NFKB activating protein)
- NLRP3 (NLR family pyrin domain containing 3)
- NOTCH2 (notch receptor 2)
- OCSTAMP (osteoclast stimulatory transmembrane protein)
- PCID2 (PCI domain containing 2)
- PCK1 (phosphoenolpyruvate carboxykinase 1)
- PIK3R6 (phosphoinositide-3-kinase regulatory subunit 6)
- PLA2G3 (phospholipase A2 group III)
- POU4F1 (POU class 4 homeobox 1)
- POU4F2 (POU class 4 homeobox 2)
- PPP3CA (protein phosphatase 3 catalytic subunit alpha)
- PRKCA (protein kinase C alpha)
- RAG1 (recombination activating 1)
- RASGRP1 (RAS guanyl releasing protein 1)
- RHOA (ras homolog family member A)
- RHOH (ras homolog family member H)
- RIPK1 (receptor interacting serine/threonine kinase 1)
- SART1 (spliceosome associated factor 1, recruiter of U4/U6.U5 tri-snRNP)
- SHH (sonic hedgehog signaling molecule)
- SOCS1 (suppressor of cytokine signaling 1)
- SOCS5 (suppressor of cytokine signaling 5)
- SOX12 (SRY-box transcription factor 12)
- STAT5A (signal transducer and activator of transcription 5A)
- STAT5B (signal transducer and activator of transcription 5B)
- SYK (spleen associated tyrosine kinase)
- TESC (tescalcin)
- TGFB1 (transforming growth factor beta 1)
- TNFRSF11A (TNF receptor superfamily member 11a)
- TNFSF11 (TNF superfamily member 11)
- TNFSF9 (TNF superfamily member 9)
- TRAF6 (TNF receptor associated factor 6)
- VNN1 (vanin 1)
- VSIR (V-set immunoregulatory receptor)
- XBP1 (X-box binding protein 1)
- ZAP70 (zeta chain of T cell receptor associated protein kinase 70)
- ZBTB1 (zinc finger and BTB domain containing 1)

Identifier: GO:1902107
Synonyms: positive regulation of immune cell differentiation; positive regulation of leucocyte differentiation; up regulation of immune cell differentiation; up regulation of leucocyte differentiation; up regulation of leukocyte differentiation; up-regulation of immune cell differentiation
Parent terms: is a regulation of leukocyte differentiation; is a positive regulation of hemopoiesis
Regulates: positively regulates leukocyte differentiation
Child terms with annotated genes: positive regulation of myeloid leukocyte differentiation (29); positive regulation of lymphocyte differentiation (45); positive regulation of dendritic cell differentiation (1)
